Set: CAMK1D
Species: Homo sapiens
Database: Harmonizome dataset Pathway Commons Protein-Protein Interactions
Description: calcium/calmodulin-dependent protein kinase ID. This gene is a member of the calcium/calmodulin-dependent protein kinase 1 family, a subfamily of the serine/threonine kinases. The encoded protein is a component of the calcium-regulated calmodulin-dependent protein kinase cascade. It has been associated with multiple processes including regulation of granulocyte function, activation of CREB-dependent gene transcription, aldosterone synthesis, differentiation and activation of neutrophil cells, and apoptosis of erythroleukemia cells. Alternatively spliced transcript variants encoding different isoforms of this gene have been described. [provided by RefSeq, Jan 2015] (NCBI Entrez Gene Database, 57118)
Link: http://www.ncbi.nlm.nih.gov/gene/57118
Set type: interacting protein
Association: protein-protein associations from low-throughput or high-throughput protein-protein interaction data
Measurement: association by data aggregation

Genes (427):
AAK1, ABCD3, ACACA, ACOX1, ACTN4, AHNAK, AIMP1, AIMP2, ALB, ALDH3A2, ALYREF, ANP32A, ANXA1, ANXA2, AP2A1, AP2B1, AP2M1, APP, ARFGEF2, ARG1, ASAH1, ATP2A2, ATP5F1A, ATP5F1B, AURKA,
AURKB, AZI2, BAG3, BCAP31, BMP2K, BNIP3L, CAD, CALCOCO2, CALR, CAMK2D, CAMK2G, CAMKK1, CAMKK2, CAPRIN1, CAT, CAVIN1, CCT2, CCT3, CCT4, CCT6A, CCT7, CDC25A, CDK3, CHLSN, CHMP2A,
CKAP4, CLTC, COPA, COPB1, COPB2, COPE, CSE1L, CSNK2A1, CUL3, DARS1, DCD, DCPS, DDB1, DDOST, DDR1, DDX20, DDX21, DDX5, DHX15, DHX9, DLAT, DLST, DNAJC13, DSC1, DSG1,
DSP, DYNC1H1, DYNC1I2, DYNC1LI1, DYNC1LI2, DYNLL1, ECPAS, EEF1D, EEF1G, EEF2, EFTUD2, EIF3A, EIF3B, EIF3C, EIF3D, EIF3E, EIF3G, EIF3H, EIF3I, EIF3L, EIF4G1, ELAVL1, ENO1, EPPK1, EPRS1,
EWSR1, EXOSC10, EZR, FAM120A, FASN, FBXO22, FER, FLG2, FLII, FLNA, FLNB, FUS, GAK, GANAB, GAPDH, GCN1, GEMIN4, GEMIN5, GMFG, GNL3, GOLGB1, GPRC5A, GRWD1, GSK3A, GSK3B,
GSN, GTF2I, GYS1, H4C6, HACD3, HDAC6, HMGB1, HNRNPA1, HNRNPA2B1, HNRNPA3, HNRNPC, HNRNPD, HNRNPF, HNRNPH1, HNRNPK, HNRNPL, HNRNPM, HNRNPR, HNRNPU, HRNR, HSD17B4, HSP90AA1, HSP90AB1, HSP90B1, HSPA1B,
HSPA1L, HSPA4, HSPA5, HSPA8, HSPA9, HSPB1, HSPD1, HSPH1, IARS1, IDS, IGF2BP1, IGF2BP3, IKBKE, ILF2, ILF3, IPO7, IQGAP1, JUP, KARS1, KPNB1, KRT1, KRT10, KRT13, KRT14, KRT15,
KRT16, KRT17, KRT18, KRT19, KRT2, KRT4, KRT5, KRT6A, KRT6B, KRT7, KRT77, KRT78, KRT8, KRT80, KRT9, KTN1, LAMB2, LARP1, LARP4B, LARS1, LGALS3BP, LIMA1, LRRK2, LYZ, MAP1B,
MAP3K11, MAPK14, MAPK8, MARK2, MARK3, MARK4, MARS1, MDN1, MELK, MLEC, MRE11, MSH6, MVP, MYH9, MYL6, NAE1, NAP1L1, NAT10, NEDD4, NEDD4L, NONO, NOP2, NPM1, NQO2, NSUN2,
NUAK1, NUCB2, NUCLEOLIN, NUMA1, PABPC1, PABPC4, PCYT2, PDIA4, PDPK1, PHB1, PIGK, PIM1, PKM, PKN1, PKN2, PLEC, POLR1A, POLR1C, POT1, PPIA, PPL, PRDX1, PRKAA1, PRKAA2, PRKAB1,
PRKAB2, PRKACA, PRKAG1, PRKAG2, PRKCA, PRKCD, PRKCSH, PRKDC, PRMT1, PRPF19, PRPF6, PRPF8, PSMA2, PSMA4, PSMA6, PSMA7, PSMB1, PSMB4, PSMC1, PSMC2, PSMC3, PSMC4, PSMC5, PSMC6, PSMD1,
PSMD11, PSMD12, PSMD13, PSMD2, PSMD3, PSMD4, PTK2B, PUF60, QARS, RACK1, RAN, RANBP2, RANGAP1, RARS1, RBBP7, RPL10, RPL10A, RPL11, RPL12, RPL13, RPL13A, RPL14, RPL15, RPL17, RPL18,
RPL18A, RPL19, RPL22, RPL23, RPL23A, RPL24, RPL27, RPL27A, RPL3, RPL30, RPL31, RPL35A, RPL37A, RPL4, RPL5, RPL6, RPL7, RPL7A, RPL8, RPLP0, RPLP1, RPN1, RPN2, RPS10, RPS11,
RPS12, RPS13, RPS14, RPS15A, RPS16, RPS18, RPS19, RPS2, RPS20, RPS21, RPS23, RPS24, RPS25, RPS26, RPS27, RPS28, RPS29, RPS3, RPS3A, RPS4X, RPS5, RPS6, RPS6KA1, RPS6KA3, RPS6KA4,
RPS6KA6, RPS7, RPS8, RPS9, RPSA, RRBP1, RUVBL1, RUVBL2, S100A8, S100A9, SERBP1, SF3A1, SF3B1, SF3B2, SF3B3, SF3B4, SFPQ, SGPL1, SIK2, SIK3, SMC4, SNRNP200, SNRPD2, SNRPD3, SPR,
SPTAN1, SPTBN1, SQSTM1, SRP14, SRP9, SRPK1, STAU1, STK10, STK3, STK4, STRAP, SUB1, SURF4, SYK, SYNCRIP, TANK, TBK1, TBKBP1, TCP1, TFG, TGM3, TMED10, TMED2, TMED9, TNFSF13,
TNIK, TNK1, TNK2, TNPO1, TP53BP1, TPR, TRIM28, TUBA1B, TUBA1C, TUBA4A, TUBB, TUBB4B, TUBB6, TUFM, UBA3, UBA52, ULK3, UPF1, VCP, XPO1, XRCC6, YBEY, YBX1, YWHAE, YWHAG,
YWHAQ, YWHAZ
